Organism: Homo sapiens
Source: Enrichr library BioPlex 2017
Set type: proteins that physically interact with the named protein or belong to its complex
Resource: http://bioplex.hms.harvard.edu/

Genes (22):
- ACBD7 (acyl-CoA binding domain containing 7)
- CCNL2 (cyclin L2)
- CLCC1 (chloride channel CLIC like 1)
- DEFB104A (defensin beta 104A)
- DUS4L (dihydrouridine synthase 4 like)
- DUSP22 (dual specificity phosphatase 22)
- DUSP23 (dual specificity phosphatase 23)
- FCN1 (ficolin 1)
- FYTTD1 (forty-two-three domain containing 1)
- GJB7 (gap junction protein beta 7)
- IER3IP1 (immediate early response 3 interacting protein 1)
- ISG20 (interferon stimulated exonuclease gene 20)
- LGALS8 (galectin 8)
- MED21 (mediator complex subunit 21)
- NCSTN (nicastrin)
- NPB (neuropeptide B)
- PCDHGC3 (protocadherin gamma subfamily C, 3)
- SCGB2A2 (secretoglobin family 2A member 2)
- SDC1 (syndecan 1)
- SERPINA12 (serpin family A member 12)
- TMEM185A (transmembrane protein 185A)
- ZNF517 (zinc finger protein 517)

Gene list: PTPRG
